Organism: Homo sapiens
Source: Harmonizome dataset PFOCR Pathway Figure Associations 2024
Set type: pathway
Association: protein-pathway associations extracted from figures in published literature
Measurement: association by literature curation

Genes (12):
- CTNNB1 (catenin beta 1)
- DLL1 (delta like canonical Notch ligand 1)
- ILF2 (interleukin enhancer binding factor 2)
- MAML1 (mastermind like transcriptional coactivator 1)
- MEIS1 (Meis homeobox 1)
- NOTCH1 (notch receptor 1)
- NOTCH2 (notch receptor 2)
- NOTCH3 (notch receptor 3)
- NRBP1 (nuclear receptor binding protein 1)
- SALL4 (spalt like transcription factor 4)
- SOX2 (SRY-box transcription factor 2)
- WNT3A (Wnt family member 3A)

Gene set: PMC11000312__F1
Mechanisms underlying SALL4 regulation and function in esophageal cancer (Pathway Figure Optical Character Recognition, )
Study: PMC11000312
Link: https://pfocr.wikipathways.org/figures/PMC11000312__F1.html
